MGI Mammalian Phenotype 2017
Organism: Mus musculus
Source: Enrichr
Each entry lists genes associated with a phenotype.

MP:0004125 abnormal venule morphology: Pdgfrb, Cbs, Erg, Vegfa
MP:0004126 thin hypodermis: Akt1, Hr, Ppard
MP:0004129 abnormal respiratory quotient: Mc3r, Brd2, Cav1, Agtr2, Cyb561, Pask, Optn
MP:0004134 abnormal chest morphology: Col2a1, Col1a1, Slc35d1, Ptpn11, Hoxb4, Loxl3, Tbx18
MP:0004138 abnormal mucous neck cell morphology: Slc9a4, Hrh2, Kcnq1
MP:0004147 increased porphyrin level: Ireb2, Uros, Abcg2
MP:0004149 increased bone strength: Frzb, Mir188, Bglap, Cav1, Spns2, Sost, Ager, Esr2
MP:0004164 abnormal neurohypophysis morphology: Arnt2, Prop1, Otp
MP:0004165 abnormal lateral geniculate nucleus morphology: Chrnb2, Tenm2, Mycbp2, B2m, PCDHA
MP:0004166 abnormal limbic system morphology: Usp14, Faah, Nr2e1
MP:0004167 abnormal cingulate gyrus morphology: Nr2f1, Gclm, Npas3, PCDHA
MP:0004171 abnormal pallium development: Adgra2, Nr2e1, Pax6
MP:0004191 neuronal intranuclear inclusions: Atxn3, Psap, Fmr1, Htt, Atxn1, Atg5, Dync1h1
MP:0004193 abnormal kidney papilla morphology: Ace, Cdkn1c, Mmp14, Mmp17, Lepr, Esrrg, Umod
MP:0004197 abnormal fetal growth/weight/body size: Msgn1, Pdpn, Thrb, Met
MP:0004199 increased fetal size: Igf2r, Pdgfra, Ptch1, Amer1
MP:0004202 pulmonary hyperplasia: Igf2r, Pdgfra, Fstl1, Nr3c1
MP:0004203 abnormal cranial flexure morphology: Ift88, Rest, C2cd3, Intu, Wnt1, Ift57
MP:0004206 abnormal dermomyotome development: Aph1a, Mesp2, Dmrt2, Wdr19, Prdm1, Rtel1, Dll3, Disp1
MP:0004209 abnormal sweet taste sensitivity: Gnat3, Cnr1, Tas1r3, Plcb2, Pou2f3
MP:0004210 abnormal bitter taste sensitivity: Gnat3, Slc6a1, Plcb2, Pou2f3
MP:0004213 abnormal umami taste sensitivity: Gnat3, Pou2f3, Trpm5
MP:0004217 salt-sensitive hypertension: Cyp2c23, CYP4A11, Scnn1b, Nedd4l, Gata5, Map3k15, Corin
MP:0004223 hypoplastic trabecular meshwork: Bmp4, Foxc1, Foxf2, Prss56, Lgr4
MP:0004225 patent foramen ovale: Gja1, Gata4, Nkx2-5, Ccn1
MP:0004226 absent Schlemm's canal: Bmp4, Adam17, Foxc1, Foxf2
MP:0004228 decreased cellular sensitivity to ionizing radiation: Chek2, Nbn, Atm, Ip6k2, Mdm2, TP63
MP:0004230 abnormal embryonic erythrocyte morphology: Tmod1, Fosl1, Flt1, Gfi1b, Ebp, Tfrc, Klf1, F3
MP:0004232 decreased muscle weight: Bckdk, Chrne, Acta1, Nmnat2, Gars1, Trim32, Bmal1, Mtm1
MP:0004243 abnormal motor nerve collateral sprouting: Basp1, Scyl1, Gas7, Mir206
MP:0004244 abnormal miscarriage rate: Foxa2, Stat5b, Fgg, Mecom, Slc13a1, Tyr
MP:0004246 abnormal extensor digitorum longus morphology: Stac3, Fst, Foxj3, Ank1
MP:0004250 tau protein deposits: Cav1, Lrrk2, Hspa4, Psen1, Sorl1, Klc1
MP:0004262 abnormal physical strength: Slc12a6, Cpe, Als2, Ltn1
MP:0004264 abnormal extraembryonic tissue physiology: Zfp568, Arc, Xbp1, Sec23a, Chd4, Zfp24, Fbxl5, Ern1
MP:0004267 abnormal optic tract morphology: Cacnb3, Ephb1, Mapk8ip3, Ephb2, Slc17a5
MP:0004270 analgesia: Pcsk2, Wfs1, Plcb3
MP:0004273 abnormal basal lamina morphology: Lamc2, Crim1, Reck, Pomgnt2
MP:0004276 abnormal medial ganglionic eminence morphology: Ift88, Hhex, Wdfy3
MP:0004277 abnormal lateral ganglionic eminence morphology: Ift88, Gsx2, Ebf1, Nr2e1, Id4, Wdfy3, Vax1
